leukoencephalopathy with vanishing white matter 3
Xenopus tropicalis, Alliance of Genome Resources disease annotations

A leukoencephalopathy with vanishing white matter that has material basis in homozygous or compound heterozygous mutation in the EIF2B3 gene on chromosome 1p34.

Identifier: DOID:0070372
Synonyms: EIF2B3-RELATED CONDITION; VWM3
Parent terms: is a leukoencephalopathy with vanishing white matter
Evidence codes: IEA electronic annotation

Associated genes (1):
- eif2b3 (eukaryotic translation initiation factor 2B subunit gamma): implicated via orthology, IEA based on EIF2B3 (Hsa)
